Organism: Homo sapiens
Source: miEAA, miRBase Seed family mature

microRNAs (2):
- hsa-miR-6086
- hsa-miR-377-5p

microRNA set: GAGGUUG
